# decreased circulating lactate dehydrogenase level

Organism: Rattus norvegicus
Source: Rat Genome Database, Mammalian Phenotype annotations

reduced blood level of the tetrameric enzyme that, along with the coenzyme NAD+, catalyzes the interconversion of lactate and pyruvate; measurements of circulating levels are used clinically as a diagnostic indicator of tissue breakdown, some forms of cancer or particular infection types

Genes whose perturbation gives this phenotype (1):
- Il1rl2 (interleukin 1 receptor-like 2): PMID:32048631

Identifier: MP:0011972
Synonyms: decreased circulating LDH level
Parent terms: is a decreased lactate dehydrogenase level; is a abnormal circulating lactate dehydrogenase level; is a decreased circulating enzyme level
